Organism: Homo sapiens
Source: Alliance of Genome Resources disease annotations
Evidence codes: IAGP association of genotype and phenotype; IDA direct assay; IEA electronic annotation; IEP expression pattern

Associated genes (64):
- TNF (tumor necrosis factor): marker via orthology, IEA based on Tnf (Rno)
- TP73 (tumor protein p73): implicated via orthology, IEA based on Trp73 (Mmu)
- CAT (catalase): marker via orthology, IEA based on Cat (Rno)
- CX3CR1 (C-X3-C motif chemokine receptor 1): implicated, IAGP PMID:24718616
- MUC17 (mucin 17, cell surface associated): marker via orthology, IEA based on Muc17 (Rno)
- NISCH (nischarin): implicated via orthology, IEA based on Nisch (Mmu)
- SCN2B (sodium voltage-gated channel beta subunit 2): marker via orthology, IEA based on Scn2b (Rno)
- ICAM1 (intercellular adhesion molecule 1): marker, IEP PMID:20926702
- RELA (RELA proto-oncogene, NF-kB subunit): marker, IEP PMID:24690988
- CTSV (cathepsin V): marker via orthology, IEA based on Ctsl (Rno)
- CTSK (cathepsin K): marker via orthology, IEA based on Ctsk (Rno)
- LTF (lactotransferrin): implicated, IDA PMID:21079169
- SCNN1B (sodium channel epithelial 1 subunit beta): marker via orthology, IEA based on Scnn1b (Rno)
- CBY1 (chibby 1, beta catenin antagonist): implicated via orthology, IEA based on Cby1 (Mmu)
- IL1A (interleukin 1 alpha): marker via orthology, IEA based on Il1a (Rno)
- CRP (C-reactive protein): marker, IEP PMID:7724300
- PHEX (phosphate regulating endopeptidase X-linked): implicated via orthology, IEA based on Phex (Mmu)
- TLR2 (toll like receptor 2): implicated, IAGP PMID:28403045 | marker, IEP PMID:23380629; IEP PMID:24690988
- SH3PXD2B (SH3 and PX domains 2B): implicated via orthology, IEA based on Sh3pxd2b (Mmu)
- E2F4 (E2F transcription factor 4): implicated via orthology, IEA based on E2f4 (Mmu)
- MECOM (MDS1 and EVI1 complex locus): implicated via orthology, IEA based on Mecom (Mmu)
- IL17A (interleukin 17A): marker via orthology, IEA based on Il17a (Rno)
- BPIFA1 (BPI fold containing family A member 1): implicated via orthology, IEA based on Bpifa1 (Mmu)
- KDR (kinase insert domain receptor): marker via orthology, IEA based on Kdr (Rno)
- BTC (betacellulin): marker via orthology, IEA based on Btc (Rno)
- LMNA (lamin A/C): implicated via orthology, IEA based on Lmna (Mmu)
- RPL38 (ribosomal protein L38): implicated via orthology, IEA based on Rpl38 (Mmu)
- NAGLU (N-acetyl-alpha-glucosaminidase): implicated via orthology, IEA based on Naglu (Mmu)
- VEGFA (vascular endothelial growth factor A): marker via orthology, IEA based on Vegfa (Rno)
- IDUA (alpha-L-iduronidase): implicated via orthology, IEA based on Idua (Mmu)
- TGIF1 (TGFB induced factor homeobox 1): implicated via orthology, IEA based on Tgif1 (Mmu)
- SCNN1A (sodium channel epithelial 1 subunit alpha): marker via orthology, IEA based on Scnn1a (Rno)
- NF2 (NF2, moesin-ezrin-radixin like (MERLIN) tumor suppressor): implicated via orthology, IEA based on Nf2 (Mmu)
- A2ML1 (alpha-2-macroglobulin like 1): implicated, IAGP
- MUC1 (mucin 1, cell surface associated): marker via orthology, IEA based on Muc1 (Rno)
- SALL4 (spalt like transcription factor 4): implicated via orthology, IEA based on Sall4 (Mmu)
- MUC5AC (mucin 5AC, oligomeric mucus/gel-forming): marker via orthology, IEA based on Muc5ac (Rno) | marker, IEP PMID:20713760
- IL1B (interleukin 1 beta): marker via orthology, IEA based on Il1b (Rno)
- TLR7 (toll like receptor 7): implicated, IAGP PMID:28403045
- PTH (parathyroid hormone): marker, IEP PMID:23543299
- SCNN1G (sodium channel epithelial 1 subunit gamma): marker via orthology, IEA based on Scnn1g (Rno)
- EYA4 (EYA transcriptional coactivator and phosphatase 4): implicated via orthology, IEA based on Eya4 (Mmu)
- CTSL (cathepsin L): marker via orthology, IEA based on Ctsl (Rno)
- IL10 (interleukin 10): implicated, IAGP PMID:18560870; IAGP PMID:17908769 | marker via orthology, IEA based on Il10 (Rno) | marker, IEP PMID:23404508
- C3 (complement C3): marker, IEP PMID:11037838
- IL6 (interleukin 6): implicated, IAGP PMID:17908769 | marker via orthology, IEA based on Il6 (Rno)
- IFNG (interferon gamma): marker, IEP PMID:18266836; IEP PMID:16055981
- MBL2 (mannose binding lectin 2): implicated, IAGP PMID:16750996; IAGP PMID:28403045
- NOS2 (nitric oxide synthase 2): marker via orthology, IEA based on Nos2 (Rno)
- IL22 (interleukin 22): marker via orthology, IEA based on Il22 (Rno)
- TBX1 (T-box transcription factor 1): implicated via orthology, IEA based on Tbx1 (Mmu)
- MUC5B (mucin 5B, oligomeric mucus/gel-forming): marker, IEP PMID:14690056; IEP PMID:16540890
- TLR4 (toll like receptor 4): marker, IEP PMID:23380629; IEP PMID:24690988
- FLT1 (fms related receptor tyrosine kinase 1): marker via orthology, IEA based on Flt1 (Rno)
- EDARADD (EDAR associated via death domain): implicated via orthology, IEA based on Edaradd (Rno)
- SCGB1A1 (secretoglobin family 1A member 1): marker via orthology, IEA based on Scgb1a1 (Rno)
- MUC4 (mucin 4, cell surface associated): marker via orthology, IEA based on Muc4 (Rno) | marker, IEP PMID:14690056
- ENPP1 (ectonucleotide pyrophosphatase/phosphodiesterase 1): implicated via orthology, IEA based on Enpp1 (Mmu)
- IL4 (interleukin 4): marker via orthology, IEA based on Il4 (Rno)
- CTSB (cathepsin B): marker via orthology, IEA based on Ctsb (Rno)
- FGFR1 (fibroblast growth factor receptor 1): implicated via orthology, IEA based on Fgfr1 (Mmu)
- FBXO11 (F-box protein 11): implicated via orthology, IEA based on Fbxo11 (Mmu)
- IL4R (interleukin 4 receptor): implicated via orthology, IEA based on Il4r (Rno)
- DNAH5 (dynein axonemal heavy chain 5): implicated via orthology, IEA based on Dnah5 (Mmu)

Disease: otitis media
A otitis which involves inflammation of the middle ear.
Identifier: DOID:10754
Synonyms: A2ML1-RELATED CONDITION; COME/ROM; Middle Ear Inflammation; OMS
Parent terms: is a middle ear disease; is a Otitis
Child terms with annotated genes: mastoiditis (4); suppurative otitis media (3)
